Organism: Homo sapiens
Source: miEAA, miRTarBase mature

microRNAs (1):
hsa-miR-26b-5p

microRNA set: WASHC3
